Organism: Schizosaccharomyces pombe
Source: PomBase single-locus phenotype annotations

Genes whose perturbation gives this phenotype (3):
- lon1 (Lon protease): lon1delta (deletion, microscopy) PMID:21354177
- yta12 (m-AAA protease Yta12): yta12delta (deletion, microscopy) PMID:21354177
- msp1 (dynamin family GTPase Msp1): msp1delta (deletion, microscopy) PMID:9790976

Phenotype: mitochondria present in decreased numbers during vegetative growth
A physical cellular phenotype observed in the vegetative growth phase of the life cycle in which a cell contains fewer mitochondria than normal.
Identifier: FYPO:0003820
Synonyms: decreased number of mitochondria during vegetative growth; fewer mitochondria during vegetative growth; mitochondria present in reduced numbers during vegetative growth
Parent terms: is a abnormal subcellular component during vegetative growth
